GO term: mitotic spindle midzone
Species: Sus scrofa
Database: Gene Ontology annotations
Description: The area in the center of the anaphase spindle consisting of microtubules, microtubule bundling factors and kinesin motors where the spindle microtubules from opposite poles overlap in an antiparallel manner.
Identifier: GO:1990023
Parent terms: is a spindle midzone; part of mitotic spindle
Aspect: cellular component
Evidence codes: IBA biological aspect of ancestor; IEA electronic annotation

Genes annotated directly (5):
- EML1 (EMAP like 1): colocalizes with, IEA
- KIF18A (kinesin family member 18A): is active in, IBA | located in, IEA
- KIF18B (kinesin family member 18B): is active in, IBA
- MAP10 (microtubule associated protein 10): is active in, IBA | located in, IEA
- PRC1 (protein regulator of cytokinesis 1): is active in, IBA

Genes annotated directly: located in, IEA (5):
KIF20B CENPE NUMA1 LOC102165761 CTTN
